Organism: Mus musculus
Source: Gene Ontology annotations
Aspect: biological process
Evidence codes: IMP mutant phenotype

Genes annotated directly (1):
- Ext1 (exostosin glycosyltransferase 1): acts upstream of or within, IMP (part of immune system process) PMID:21093315

Further genes annotated to more specific terms (10):
- Ephb6 (Eph receptor B6)
- Fcer1a (Fc receptor, IgE, high affinity I, alpha polypeptide)
- Fcgr1 (Fc receptor, IgG, high affinity I)
- Fcgr2b (Fc receptor, IgG, low affinity IIb)
- Fcgr3 (Fc receptor, IgG, low affinity III)
- Fcgr4 (Fc receptor, IgG, low affinity IV)
- Gata3 (GATA binding protein 3)
- Ighe (Immunoglobulin heavy constant epsilon)
- Ighg1 (immunoglobulin heavy constant gamma 1 (G1m marker))
- Ighg2a (immunoglobulin heavy constant gamma 2A)

GO term: hypersensitivity
An inflammatory response to an exogenous environmental antigen or an endogenous antigen initiated by the adaptive immune system.
Identifier: GO:0002524
Parent terms: is a acute inflammatory response to antigenic stimulus
Child terms with annotated genes: type IV hypersensitivity (2); type II hypersensitivity (7); type I hypersensitivity (2)
